# SUPERIOR FRONTAL GYRUS

Organism: Homo sapiens
Source: Enrichr library ARCHS4 Tissues
Set type: genes most highly and specifically expressed in a cell line or tissue across uniformly processed public RNA-seq samples
Resource: http://amp.pharm.mssm.edu/archs4

Genes (2316):
INO80B-WBP1, TMEM130, CALML3, KRT17, THAP12P8, TLE2, TRIM53BP, MARCHF11, RHBDL1, HPSE2, FRMPD2B, CSPG4, FBXO10, UNC5D, ADAM23, CYRIA, CCDC166, SEMA6C, CACNA1H, PC, APBB1, TMEM278, VWC2L, MARCHF4, SYNPR,
NR2E1, KLC2, DUSP8, EPHX1, CELSR3, NRG3, SYNGR1, STMN2, GPR37, IDS, VSTM2A, DMRTC1B, KCND2, PACSIN1, MORN5, NPAS2, GABRA4, GRIN2D, CDO1, CNTN4, JCAD, GABRB2, CORO2B, SLC6A15, PCDHB15,
MYBPC1, GAS2L1P2, CAMKK1, CNTN6, UNC5C, OTOF, NDST3, CAMTA2, CAMK1G, EIF4E1B, CDIPTOSP, LGI1, FAM90A20, ARHGAP33, KCNJ4, CAMKK2, ARHGAP39, PSD, RHPN1, SLN, SPDEF, PPEF1, CLVS2, ARHGEF25, PRB2,
MYH7, PCDHB7, CHRM3, SLC16A11, ASPHD2, QRFPR, CDK2AP2P2, NSG2, ALOXE3, GAS2L1, CDK5R2, TOM1L2, ABCD2, GRIK5, GPRIN1, MTARC2, ZCCHC12, RET, KCNH3, ZFHX2, GALNT15, REEP2, EPB41L4B, RTP5, OR7E157P,
VSTM2B, ASCL5, TF, CHD5, DMTN, CELSR2, ATCAY, HSPB2, SMIM43, EDN3, OPALIN, ITGA7, SHC3, SCN2B, DGKZP1, NEURL4, WASF3, MEPE, SCG3, APLP1, HEY1, ALDOC, SLC22A6, DOC2B, RPL23AP49,
GPR27, THPO, SPRYD3, ZBBX, NPY5R, DPYSL5, MAP1LC3A, RASGRF2, PCSK1N, MB, GLRA3, ACSL6, NECAB3, POU3F2, EGR4, TMCC2, SMIM10L2A, ASCL1, STYK1, CIDEA, ODAD3, LAMP5, OR13E1P, TMEM191B, LHX2,
DPY19L2P4, STK32C, SNTA1, PGBD5, GSTT2B, HSPA12A, SPP1, TCEA2, NRXN1, SLC30A10, PIGZ, LCN8, CASQ1, SATL1, ZCCHC24, GARNL3, TOLLIP, LRTM2, NBL1, GNAZ, TFPT, SLC1A3, SGSM2, DISP3, PDZRN4,
COL7A1, CDH5, LINGO2, SCRT2, RIMS1, CDC42EP4, COL9A2, RHOV, GPSM1, CUX2, GDA, STXBP1, RIMBP2, AQP5, LYNX1, CNRIP1, SLC24A3, URAHP, FAM156B, ACTL6B, RTKN, GJB1, CNTN2, ZACN, SST,
BHLHA9, HSD17B6, EGFL7, SPPL2C, ADORA1, CDH8, KIRREL3, AP3B2, FSTL5, CSMD2, SCNN1D, SOX21, JPH3, OR1F1, NEU4, SERP2, SLC27A4, BAIAP2, ALK, PIP5K1B, TUBB3, KCNK1, TP53INP2, CA8, KCNK12,
KNDC1, FUT9, RAB3C, GPRASP2, TAFA4, PLPP4, SULT4A1, KCNJ11, LRFN2, COLQ, TAFA5, TMOD1, RNASE1, SHISA8, SFTPC, ZDHHC23, NXF5, KIF3C, ARNT2, POMGNT2, SPATA2L, DSCAML1, OR2H5P, ADAMTS10, ST6GALNAC6,
ENKUR, SHISAL1, PTF1A, CA11, BEND6, MATK, SFXN5, EHD3, FA2H, PDZRN3, CACNG4, FAIM2, RALYL, SV2B, NEFL, NCAM2, TESK1, CHRDL1, CXCL14, GUCA1A, PSD2, SORCS2, SLCO1C1, ZNF653, ARHGEF33,
KCNMA1, DUSP8P1, HRH3, TBR1, MEGF11, PRSS50, GABRA2, APLN, SLC5A11, CCNO, SDC3, SIRPA, MAST1, TNFSF12, LRRC4, SCN2A, MAGED4B, GGN, FABP6, IQCJ, NRBP2, PHF21B, COBL, SSTR5, ADAMTS13,
DIO3, RGS20, CHGB, HIPK4, PLEKHA6, NEFH, GALNT18, MEGF10, DLGAP3, CTIF, LZTS1, NGB, SCAF1, PTPRT, XK, HAPLN2, WSCD2, SNAP25, CCDC184, HS3ST2, NCAN, CHRNA4, FOXQ1, CARMIL2, SRRM4,
C1QTNF4, RBFOX1, MESP1, ANKRD34A, SOWAHA, RAMP3, ADCY5, RAPGEF3, COL9A3, VWA1, KCNB2, CPEB3, WASF1, SSPOP, HSD17B14, PORCN, DUSP9, EPHX4, KIFC2, STOX2, RND1, IGIP, RCOR2, CSDC2, SLC32A1,
CCM2L, NR2F1, OR7E154P, CRTAC1, LRRC10B, ATRNL1, PEA15, LONRF2, WFIKKN2, DTNA, SMIM17, CLEC14A, CBARP, FOXO4, TGFB2, LRFN4, EDIL3, ZNF853, TMEM198, LHX6, HSFY2, ENO2, GDAP1L1, CRYAB, MAP2,
RDH12, SH3RF3, GABRA5, MYRF, PCDHB10, MYO16, SLC12A5, RTN2, CA7, VSNL1, ROBO4, STX1B, CAMKV, PALM, ARHGEF4, SHISA6, NLGN2, SORCS1, AZIN2, SERTM1, CLIP3, CASKIN1, RCAN2, ERBB4, HSFX2,
APOE, SYT7, MYT1L, KCTD8, RAB11FIP4, FAM13C, SHISA7, SKOR1, CDCP2, OLFM3, DYNLRB2, MAGEE2, CCDC177, KLK7, MAGEC3, GREM2, SGIP1, SLC6A11, MAP3K10, AMH, PEG3, NEURL1, TRPC3, FAM171A2, ANKRD13B,
DMRTC1, ATP1B2, CSMD1, RAMP2, CTTNBP2, PCDHGC5, CNTN3, TMEM215, PCP4, MAGEL2, RHOBTB2, AMER2, CA10, TTYH1, CES5AP1, FHL5, GRIN3A, GALNT17, SYT5, DRD1, FOXD4L4, GALNTL5, KRT8P26, FRMPD4, HEPN1,
SNX32, OLIG1, SHANK2, TMEM74B, SLC6A12, BRINP2, EXTL1, TCEAL7, FAM163B, MMP28, ZNF365, NEUROD6, EPHA7, ATP6V1G2, CACNA1B, VPS37D, SCG5, RAB9B, KRT83, RBFOX3, HSPB3, RXFP3, LRP1B, MFAP3L, PWWP3B,
PCDHB17P, TGFBR3L, SHISA4, ATP6V0E2, PLPPR3, TTYH2, DNAJB2, RTBDN, GJB6, CACNA2D1, FTCD, SLC9A5, MTUS2, OR8T1P, ANO8, IL34, KCNAB1, CCDC106, SCD5, CYP2J2, FXYD7, NACC2, TMEM121, SYT17, THAP10,
SPX, HSPB8, GPC1, LRFN1, NPBWR1, KRT86, CRACDL, SMIM13, CACNA1S, CADM2, ADCY2, UNC79, DPYSL4, AIF1L, ACAP3, BAHCC1, CPNE7, CDHR1, CACNA1I, ADAP1, SLC25A18, CDKL2, PIRT, PNMT, APOD,
CLIP2, CACNG7, GSTM5, HGFAC, NDUFA3P4, SLCO4A1, PLXNB1, HES4, RS1, FAM182B, NDRG2, OLIG2, CEND1, PNMA8A, SCX, NRGN, NSMF, TMEFF2, MTSS2, MICU3, TMEM200C, TMEM125, LRATD1, SYT9, TMEM38A,
GSTT2, LRRC73, KIF25, PPFIA4, BEX1, KCTD13, POPDC3, PTPRU, APCDD1, VAT1L, MDGA1, NECAB2, SPTSSB, ZNF423, NRXN3, GABRG2, PTPRN2, FKBP8, HRAS, NPDC1, NRG2, VN1R51P, PNMA5, NRSN2, GLIS1,
CTXN1, SLC16A14, SUSD4, RASAL1, DKK3, RPS6KL1, DLG3, ZNF204P, CCDC3, GJC2, SPTBN2, HSD17B3, SPNS2, KCNH2, PDIA2, MC4R, SHANK3, RGS6, VSTM5, RIMS3, CDK18, SLC22A10, NGEF, PTPRR, CMYA5,
SYP, COLGALT2, NR1D1, SSTR3, NACAD, VPS9D1, TRPM2, KLK5, CDH4, CELF3, SLC60A1, SPMAP2, SLC24A2, MIR1199, TPPP, PHYHIP, SLC26A10P, SYT13, CNTN5, SLC17A6, CRHR2, KRTAP5-2, TUBG2, FAM90A1, CYP4Z1,
PRODH, SMOC1, NANOS2, KCNC1, ABAT, ERC2, AGAP2, GRM8, SOX8, IGSF9B, PRSS51, AGT, CYS1, SALL3, FMN2, RAPGEF5, HTR4, PCDHGA9, FATE1, NPAS4, WNT8A, DTNB, SOX10, CHAD, HECW1,
HIP1R, GATM, ACR, ADAM33, EGR3, C1QC, N4BP3, ZNF488, MAP1A, BTBD8, ICAM5, TPRN, F7, KLHL25, HAS1, WNT10B, SPARCL1, OTOL1, FRMPD2, KCTD16, EPHA5, TOX2, BHLHE22, SMIM18, PROKR2,
ARHGDIG, ANKRD2, TRL-AAG2-3, SSTR4, ZNF603P, GPR88, FAM219A, PHF24, FEZ1, RLBP1, ENPP7P9, LRIT2, GPR17, PTPRZ1, THRB, SLIT1, TMIE, ENC1, IGSF22, FABP7, EPDR1, SYT1, SLC10A4, CALN1, HID1,
PCDHB6, RUNDC3B, OLFM2, GBA1LP, PKDCC, CLEC4GP1, KAZN, CDKN2D, MPPED1, LDHD, SYNGR3, PCDHGB1, PRRT2, COL23A1, CELF5, SPRN, SLC35F3, PRDM8, SLC6A17, MAP7D2, LRRTM3, ILDR2, KNCN, NRN1, PRKAR1B,
PGAM2, MAPK4, TMEM132B, ARHGEF37, ZDHHC8, SMKR1, VWF, ADAM11, LCN1, CBX7, B4GALT2, RFX4, CYP4F25P, PDE2A, MTND2P13, PPP2R2C, FNDC4, KCNQ2, ZFP92, PLEKHG5, GJA4, MAL, GDF10, MGAT3, GRIK3,
PPFIA2, MAPK10, HCN2, CABLES1, EVI5L, HTR1B, PIANP, PLP1, LINGO1, FAM135B, PCDHAC1, DLX5, FAM181A, RSPH1, H1-9P, ADRA1D, SLC2A12, FBXL21P, CHRM4, LRRC75B, SYN1, GSX2, ADRA2C, BRINP1, CPNE4,
GARIN5A, ZKSCAN8P2, SLC1A2, FZD9, LNP1, PCDH1, TRAM1L1, CELF4, ATP1A2, SLC6A13, NECAB1, RIMKLA, NTRK3, CCDC92B, C1QL2, PCBP4, PPP1R8P1, SERPINI1, PAK6, TUBB4A, S100A1, NECTIN1, KCNIP1, PPP1R1B, IZUMO4,
TMEM132D, ELFN1, MCHR2, PCDHGC4, GALNT8, NALCN, CELF6, TMEM145, HTR6, NYAP1, S100B, RASL10B, PCDHB5, MMD2, RPH3A, ASPDH, HS6ST1, RNF224, RNF182, FEZF2, PPP2R2B, ENTREP1, AMPH, DGKQ, CDK5,
LGI3, TEK, TUBA8, ARSF, SMARCD3, FOXD4L3, DOK6, CALML6, FAM90A2P, CRB2, TMEM54, RHOXF1, ATP8A2, GUCA1C, PLAAT1, HIGD1B, P2RX6P, SYCE1, INHA, VAMP1, OPN4, KBTBD11, SDCBP2, ADRB1, CADM3,
FAM149A, NXPH2, ATP2B3, DTX3, COXFA4L2, LRRC4B, KCNK4, NPAS1, IQCJ-SCHIP1, MAMSTR, TAFA1, FGF14, TSPYL2, PCDHA7, KCNS1, MUC6, TSNAXIP1, MAPK8IP3, GPR137, TNK2, CPLX3, SNN, APOC2, LPA, NEBL,
SMIM10L2B, TMEM229A, OTUD7A, RPRM, TACR1, DRC5, NRXN2, PALD1, RAP1GAP, SYBU, ATP13A4, SVOP, NPTXR, KCNAB2, LARP6, FREM3, AIFM3, DNM1, SDR16C5, FAM181B, ECEL1, GLRA4, OSBPL7, NXPH1, PABPC1L2A,
SLAIN1, HSD11B1L, NCKIPSD, KIF5C, NR0B1, SYT6, RAB39B, FBXO41, BOK, ERAS, SEPTIN5, ANAPC2, HAPLN1, KCNT1, SCN3B, RAB11FIP3, SP7, PTPN5, ZGLP1, RAPGEFL1, MKX, NCDN, GPIHBP1, ZBTB45P1, CACNA1G,
RAB26, CCN3, LMO3, VAMP2, SCN8A, LRRTM2, NFIX, FAM162B, QDPR, PAK5, KRT17P2, TRIM46, SLITRK3, MUSTN1, XKR7, PDYN, HLF, RAD51AP2, CCDC188, SLC4A3, PINK1, SYT11, MVB12B, CBLN4, GALNTL6,
HES5, B4GAT1, UPP2, MEIS3, CCKBR, IL17RB, GRIA4, CCER2, GPR61, TRPV6, SLC8A2, INTS4P1, CCK, CHRD, DNASE1L2, GRIK4, CREG2, CHSY3, GPM6A, CTXN2, FAR2P2, PRPH2, HS3ST4, SLC30A3, DLG4,
CCNP, GRIN2B, CT45A5, CDS1, CRHR1, PRSS56, KCNH1, GASK1A, DCLK3, SH3GL2, PLCH2, FSTL4, ELAVL4, DBNDD2, B4GALNT3, JPH4, GABRG3, RGN, ADAMTS7P1, REXO1, COX7A1, CRIP2, GGT7, PCDHA11, CYP2C8,
PRKCZ, HABP4, NTM, BMP7, KRTAP5-1, UBE2QL1, AP1S1, IGLON5, PLK5, SEMA5B, CBLN1, ZNF536, GPR162, KCNK9, VSTM2L, ATOH7, MYLK2, PITPNM3, MYT1, ATXN7L2, DACH2, NANOS3, NRSN1, DRP2, MYBPHL,
TMEM163, LORICRIN, NLGN4X, NEURL1B, GNG3, MRAS, SYT3, SEMA6B, LCNL1, ERMN, CH25H, CDK5R1, SHC2, HRCT1, SLC25A22, RASGEF1C, TMEM100, CES4A, SLC6A8, PKD2L1, AFAP1L2, DMPK, TEX29, FBXO44, LRRN2,
RPSAP69, ENHO, GAL3ST3, HSPB6, SYT4, KCNG2, CD99L2, ERICH2, SOX2, NALF1, FAM90A11, BEND5, MAMLD1, NKX2-2, SLCO2B1, CKMT1A, GPR158, SYNM, GABBR1, GDI1, REEP1, KRT31, B4GALNT1, SOHLH1, GLS2,
CCNA1, GABRA1, GNA14, SLC6A1, CCDC136, DIPK1C, MRAP2, TMEM235, RUSC2, HS3ST5, SLC22A8, UNC5A, SPATA2, HHATL, NKX6-3, BMPER, CNTNAP4, OVGP1, PRB1, TMEM121B, ADRA2A, FAXC, SLC8A3, PEX5L, WSCD1,
MUPP, KCNA4, RTL5, L1CAM, GJA1, KCNIP4, JPH1, HAGHL, GABRG1, CHRNA2, EPHA6, DRD5, UBALD1, IPCEF1, SYT16, TEX14BP, GRIP2, FAM167A, EPHA8, POU2AF3, BEGAIN, CRLF1, HPR, TMEM191A, FNDC9,
FOXD4, ASTN1, KCNH8, CIT, CACNA2D3, ROBO3, COL11A2, KCNIP3, LY6H, GRIA1, TNR, SPTBN4, MAPK15, ALLC, CACNG3, SOCS5P2, ADARB2, HCRTR1, UNC13A, HTR1E, SOBP, RYR2, GLDN, ABCA2, TRIM67,
EBF4, NXPH3, IGSF8, SPAG6, GALNT16, GRAMD1B, PCDHA8, BAIAP2L2, STMN4, GPRC5B, CATSPERQ, PNCK, CARTPT, SNAPC5P1, CLCN4, NKX6-2, GPR6, SEPTIN8, OR13J1, CYP4F32P, LMTK3, LSAMP, NTSR2, KCNMB4, DOCK3,
NEK4P2, CLEC4G, PLPPR2, CACNG8, MINK1, ERCC2, PRSS3, WNT7A, SORBS1, FAM27E3, OLFM1, EFNB3, DUSP5P1, SYT12, BCL2L2, KIF21B, NAP1L2, PCDHA3, PRDM12, CTNNA2, CTNND2, PSD3, AJAP1, GNAO1, CHCHD6,
WNT2, SRCIN1, SHANK1, PRR36, RAB15, SLC45A4, GABRB3, DLGAP1, AMOT, ITM2C, AGAP3, ATP9A, TCEAL2, GUCY1B1, ATP13A2, MMP24, SEC14L5, STXBP6, MANEAL, CLDN22, CNGA4, TAC3, SNCB, NEUROD2, TBC1D3L,
LDB2, GLT1D1, TBC1D26, OTOS, NPY, GP1BB, DUSP26, SEPHS1P1, PAQR6, RXRG, PPP4R4, PARM1, CRYGN, SCN4B, GPR45, CPSF1P1, ZBTB7C, LRRC53, DBX2, FBXL7, BRSK2, KLK14, KRABD3, RGS4, P2RY12,
GLDC, TCP10L, PRKCE, COL16A1, WIF1, SCARA3, PLAC9, PRR18, NUDT11, PPFIA3, NACC1, P2RX6, RFPL2, SYNPO, OPRL1, ROGDI, ABCA3, RHCG, DRC11, KLHL29, ADCYAP1R1, SNCG, NALF2, STX1A, TDRD5,
IGSF21, ACHE, KLHL32, LYZL4, CNTN1, CHN1, HSFX1, DRC1, NME5, PI16, LYPD8, PKD1, GDF1, NOTUM, FBXL19, KCNA1, KLHL17, CDIP1, ISLR2, UCN, ADCYAP1, ST3GAL3, TLCD3B, RIPPLY2, DLL3,
NT5M, MERTK, TRIM9, B3GAT1, PDE8B, LRRC20, PITPNM2, BSN, KIF17, TMEM178A, PLA2G5, PPP1R3F, HTR2C, INHBB, IQSEC2, MICALL2, CYP4F29P, CASTOR3P, MYH14, ZDHHC11, SNCA, DNAAF19, NELL1, HTR5A, VWA5B2,
GPM6B, PPM1J, KCNJ9, MTURN, ARHGAP44, EMILIN3, TMPRSS5, CPLX2, PTHLH, NAP1L5, NAP1L3, SH3GLB2, GABRA3, EPHB6, KIAA1755, CCNI2, PACSIN3, PCDHA2, DBNDD1, RTN4RL2, PRRT1, KRT17P1, IL36R, KREMEN2, CYP46A1,
CNNM1, PDE1C, DBH, PTPRO, INA, NWD2, CRH, JAG2, GALNT9, ETNPPL, C1QA, SPHKAP, TTC9B, PCDH15, SHROOM2, DIRAS1, CNKSR2, GPR22, CMTM4, RORB, CACNB1, ARVCF, NRCAM, MAGEC2, LYPD1,
THRA, CHST8, PCDH20, LMTK1, NPTX2, OTOGL, ZIC1, OR6E1P, RHO, PAX7, ADGRB1, DLX1, PLPP7, CPE, SLC4A10, DGKB, FRS3, ME3, PLXNA2, PHYHIPL, PAH, MBP, METRN, ZIC4, GPR3,
FRMD5, IFITM10, GLRB, NTNG2, KIF26A, SOX1, SRRM3, FNDC5, FGF17, GFRA2, MAN1A2P1, FAM131A, KCNIP2, NPBWR2, VIP, DPP6, KIRREL2, HS6ST2, GRM7, ST8SIA3, PIP5K1C, GPR62, GRP, MGAT5B, NEXMIF,
ALPL, NTSR1, INSL5, ENTPD3, RGS7, ECE2, ZBTB47, PTH1R, DOC2A, PCSK1, LRRC7, CADM4, ERICH3, KCND3, OR2H2, CLDN9, VGF, FBXL16, CSAG1, STRCP1, CLU, CX3CL1, DGCR6, SLITRK2, ZDHHC22,
LHFPL3, FAM81A, TUBB2B, NKAIN1, DCLK1, HBA2, PCDH19, FAM78B, FAM43B, DSCAM, CPNE6, BHLHE41, CHADL, NKAIN4, ANO2, DYNC1I1, PNMA6A, TPBGL, KLK6, C1QB, CEMP1, GSG1L, CARNS1, DGKZ, CACNB3,
TRPC5, KLHL4, RGS7BP, PRICKLE2, KCNA5, CSRNP3, SLC7A10, GIT1, ASIC1, PRRT4, LHPP, ANKRD35, ZNF358, ALDH4A1, PPP1R3C, ATN1, SLC22A14, GRM2, TCEAL6, PCSK2, FGFR3, CSPG4P5, FXYD6, EPB41L1, MAP6,
DIO2, TMEM151B, SEPTIN4, CDH20, TDRD10, KCNS2, SHD, NOXA1, ATP6V1G1P2, TP53TG3D, GABARAPL1, POU6F1, MARCHF10, MAP6D1, CYGB, MAGEA12, RPRML, NUDT10, KALRN, FGF1, ELOVL4, HMGCLL1, EYA2, HMX1, GOLGA7B,
SLC35F1, RSPO2, SYS1-DBNDD2, ZFYVE28, PLPPR5, PAQR4, SMIM45, ANTKMT, CHRNB2, PANX2, CGREF1, SCN1B, GRIN2A, USP43, SCG2, CDH24, CYP4F60P, PMP2, LRFN5, TTBK1, NETO1, FAM153A, MLC1, MOCS1, CHGA,
DNAJC6, RAB41, EFNA3, RGS11, ELAVL3, DUX4L27, ZDHHC8BP, CLEC3B, NUAK1, CLDN5, NNAT, KRT16P6, ISLR, ENPP7P2, USP2, CTNNA3, NPY1R, MED28P8, RASD2, RYR1, RAB3A, SH3GL3, HCN4, PLPPR1, CEP170B,
EEF1DP4, VAX1, PPP1R14A, CRELD1, TLN2, PCDH10, CNN2P8, FTH1P19, CALM3, STAC2, EFS, PRUNE2, CALY, PNOC, ADGRF5, PCDHGA4, FIBCD1, IL17D, HSD17B1P1, APOC4-APOC2, ITPKA, CA4, HSPA12B, RAP1GAP2, PPP1R12C,
GAP43, PRSS35, DTX1, PELI3, RASGRF1, BBOX1, RAB3IL1, GPR37L1, DIPK1B, RANBP3L, SMOC2, DNM3, BCAR1, APBA2, MCF2L, STOX1, KIF1A, TRIM54, GXYLT1P3, KCNQ5, ARHGAP36, DCAF12L2, LY6D, CRMP1, PCDHA13,
BEX5, PCDHAC2, ATXN7L3, PPP1R1A, ST6GALNAC5, CTXN3, SLC25A23, LMOD1, ABLIM2, RESP18, ADGRB3, FAM107A, AKAP6, PGAP4, GRM5, CD177P1, RNF208, MPP2, SP9, SPOCK3, ATL1, ENTREP2, PKNOX2, NMBR, CORT,
SAMD14, ADCY1, ENDOU, HSF4, SLC6A7, TMEM240, DGCR5, DNAL4, EEF1A2, CRYBB2, INSM2, BAIAP3, TCAP, PABPC1L2B, DPYS, PRIMA1, RTN4RL1, AMY2A, MYH15, DAB2IP, MAPT, IL1RAPL2, SOX15, TSPOAP1, BTBD17,
RTN4R, RASL12, TPPP3, THSD1, PDXP, NTRK2, GRID1, FAM201B, KCNQ4, USP32P3, GPR12, PSRC1, PTPRD, ELFN2, CYP4F35P, COL22A1, FAM184A, APBA1, CACNA1E, HES6, GPR143, SLC17A7, KCTD4, RASL10A, KLHL1,
GABRQ, NCAM1, RNF175, BRSK1, TREM2, RIIAD1, ADAMTSL2, PEBP4, GRIA3, MT1G, PCDHGA3, CLXN, ADAM22, PKMP3, LRRC4C, ASIC2, ADRA1B, TMEM132E, PLXNA4, DLGAP2, ARHGAP23, SEMA7A, RAI2, CHST1, BRINP3,
CIMAP1D, ASPNAT, HCN1, WDR86, PENK, AGAP1, TMEM132C, RASIP1, ZCCHC18, KRTAP5-8, TMEM221, CNTNAP1, TSNARE1, DNAJC5G, GAL3ST1, TSPAN7, TAMALIN, P2RX2, KLHDC8A, DRD5P2, PTGDS, LRRC3B, CMTM5, KIAA0513, SLC38A8,
ATP2B2, ATP4A, KRTAP5-7, DACT2, PRCD, NDRG4, GRM1, EFHD1, SOX18, PALM3, COL20A1, TNFRSF6B, PCDHB14, TSSK1A, ARC, KRTAP5-9, RFPL1, DRC4, KRT8P30, KIF5A, B4GALNT4, RXFP1, TRIM51FP, ABCG4, CAMSAP3,
FXYD1, CPNE9, PRXL2B, KLHDC9, NPR2, RAPGEF4, TAGLN3, OR5AH1P, NUMBL, TRIM47, YPEL4, ADCY8, MAPK8IP1, SEMA3B, CTSF, NCS1, RAB6C, KCNC3, DUSP15, FOXD4L6, MYPOP, TMEM178B, DPP10, PLAAT5, KAT2A,
ARHGEF17, HBQ1, HTR2A, ZMAT4, FGF12, CARMIL3, CRYM, ANKRD24, NMNAT2, RELL2, RTEL1-TNFRSF6B, PLEKHB1, ZSCAN1, USP35, FKBP1B, FEM1AP2, LEFTY1, MMP17, PCDH8, SEC14L2, TMEM63C, MARK1, FBLL1, GNG13, TMEM8B,
ABHD8, LRP3, DAB1, PURG, PDZD2, SPOCK2, SORCS3, EIF4HP2, IPO13, ODF1, FOXG1, TENM2, DENND6B, PCP4L1, SLC22A17, NKAIN2, RFLNA, TRIM17, GPC5, CASKIN2, C2CD4C, NOL4, PCDHGB2, GAD2, MAL2,
WNT1, CCDC92, SCRT1, JAKMIP3, PPP1R26, WNK2, GABRB1, ARPP21, TTC9, ENTPD2, CCDC74B, BTBD2, ALDH1L1, KCNJ10, ZNF385A, REEP6, FOXO6, POU3F4, SEMA3G, CNTFR, ANKRD65, PPP1R16B, PNPLA7, GPR153, MYL3,
PARD6A, OSTN, SEZ6L2, KCNN1, TMEM179, SCN3A, SPMIP6, RAB40C, PCDHGC3, TMEM158, THBS4, TEF, PAMR1, CLSTN2, C1QL1, CLSTN3, SPOCK1, GNB3, RGS5, IRAG1, WFDC2, CAMK2B, DRD2, ANK2, RARB,
PRR7, GAD1, VIPR1, LETM1P2, CENPVL1, EMID1, BMERB1, CDH22, DEAF1, RASL11B, PPM1E, LRRC55, FSCN1, SLC1A1, TMOD2, FAM222A, LTO1P1, CAND2, RTP1, GPR26, NKAIN1P1, GAS7, MYOM2, CORO6, MDFI,
PADI2, KCNK15, CACNG5, NAPB, CDH9, LYPD6, WFS1, ZNF534, BSCL2, SLC25A27, SYN2, KCNQ3, GSTM3P1, GFAP, TMEM108, ADAMTS8, TRIL, ABCC12, FAM50B, NPTX1, PRMT8, LDOC1, FAM171A1, RASD1, SYNDIG1,
LRRC24, GLP2R, PTN, TBKBP1, PCDH7, INPP5J, GPR149, OMG, MYRIP, ASPHD1, DNER, ADIRF, PDZD4, POU3F3, OR2L13, NHERF2, E2F1, RIMS4, TRIM3, ADGRL1, GCK, RAB6C-AS1, NDP, AQP4, ABHD17AP6,
FRZB, RPSAP70, FAHD2CP, PNMA3, ADGRA1, SH2D5, IMPG1, KCTD17, NPY2R, FIBIN, GABBR2, DNAJA4, ABLIM3, GPRASP1, CNIH2, SYNDIG1L, CAMK2N2, CLSTN1, APLNR, MAPRE3, KCNF1, RAB6B, FDX2, SNPH, DLEU7,
VN1R20P, RERGL, VWC2, TRH, TUBB2A, PCDHGA12, SLC13A3, MRO, CABP1, PNMA2, SOSTDC1, MAPK11, OSBP2, OXGR1, ARX, GRIA2, RAB33A, NAT14, RAMP1, SLC38A11, TEX26, ITPK1, HAPLN4, KIF12, FLRT1,
GFRA4, COL26A1, ELOVL2, PRKCG, CAB39L, GRM3, ADGRB2, CYP4F24P, CRTC1, ACSBG1, PNMA8B, PLEKHM2, LIMS2, STUM, POU3F1, NPPC, ABCG2, NEFM, UCHL1, OPCML, PDE1B, RTN1, AMER3, SLC39A12, PCLO,
DAAM2, COL5A3, CALB1, SLC45A1, KHDRBS3, IGSF11, GPER1, HS6ST3, HDAC11, DNAI1, EMX1, LGI4, ABCC8, DLG2, CHL1, SOWAHB, ST8SIA5, RHBDL3, TMEM151A, PCDHB4, MT1M, DGKI, HTRA1, BIN1, CHST10,
TNS2, MPND, SCAMP5, STMN3, RSPO4, SOX17, TMIGD3, PCDHGA2, ELAVL2, LYRM9, AK5, PPP1R14C, CYP4X1, MCF2, LRRTM1, FAM131C, BGN, KIAA1549L, SLC16A8, HR, RELN, WNT7B, RAB40B, CBLN2, DRD5P1,
PPARGC1A, KRT222, CLCA4, MFAP1P1, IQSEC3, SCN1A, KCNH4, TMEM59L, NOS1AP, GNG7, NKD2, ELMOD1, CALB2, RIT2, PPP2R5B, ANKRD20A10P, DDN, SYTL5, SGSM1, NPPA, DIRAS2, KLF16, SLC38A3, WHRN, FSD1,
ZNF385B, MT-ND3, FAM187A, CERS1, KSR2, RUNDC3A, CHRM1, OR14I1, DOK5, DOHH, GRIK1, FABP3, KCNC2, HPCAL4, FBF1, HTR1A, FHOD3, SSTR1, KCNA2, OCA2, GRK1, GLRA2, SPTB, ROPN1B, ABR,
CAMK2A, KCNH5, MEGF8, EPHA10, ADGRL3, BCAN, MADCAM1, SEPTIN3, SNAP91, SLC25A41, CCDC85A, ZNF205, RASGEF1A, KLF15, IGFN1, CKMT1B, AMYP1, ANO4, PCDHA1, ZDHHC11B, C1QL3, TMEM132A, CPNE5, CITED1, CKB,
TCEAL5, CLEC2L, ACTN2, MBLAC1, BPIFB9P, SV2A, RNF112, MAPK8IP2, GAS2L2, MTND1P15, ZNF469, CAP2, PRKCB, TCERG1L, MOBP, PLPPR4, CDK20, RAB11FIP5, PCSK4, PDE1A, PCDHA6, GRIN2C, LRP4, TFAP2E, TMEM74,
CCDC78, ACOT7, LTK, DPF1, KCNJ12, DLL4, LPCAT4, PNLDC1, UBXN10, PHACTR3, RPL23AP80, MOG, MSANTD3-TMEFF1, PYDC1, SPEF1, JAKMIP1, SLC7A4, CYP26B1, ZFR2, MYADML2, PDE4A, CTXND1, MCHR1, ZNF885P, CACNA1C,
SEZ6L, ACKR1, DVL1, MT3, ARHGAP32, FNDC10, ANKRD34C, FAM163A, WFIKKN1, SEPHS1P6, FOXS1, GALNT13, BCAS1, AMIGO1, SYNGAP1, NPM2, CNR1, VWA3A, PDGFB, CDH10, RNF157, MSLNL, NOVA2, NLGN3, CFAP46,
CSPG5, FBN3, MATCAP1, GPR179, ENPP7P4, LGI2, YBX2, METTL21C, GUCY1A2, TAFA2, THY1, MAOB, TH, GJB5, ZER1, PODXL2, TUB, DCLK2, PPP1R9B, ARHGAP20, HYDIN2, CPLX1, CES5A, YJEFN3, PLXNB3,
ASIC3, FAM133A, SPEG, ANO3, CYP2E1, GABRD, RBM24, FAM131B, NFASC, OGDHL, TAC1, ATP1A3, RBM11, WNT6, RGS8, B3GALT2, BAALC, HHIPL1, SH3BGR, CACNG2, ROM1, KIAA0319, PVALEF, CAMK2N1, FBXO2,
PTPRN, ASIC4, BUD13P1, TMEM196, FGF9, SOD3, TNNI3K, HPCA, TECTA, TMEM35A, DAGLA, STXBP5L, SLC9A2, FAM228A, SLITRK1, MTND1P2
